Organism: Mus musculus
Source: miEAA, miRPathDB GO Biological process mature

microRNAs (1):
mmu-miR-369-5p

microRNA set: activation of immune response
